Compound: DMH2
Species: Homo sapiens
Database: Probes & Drugs

Targets (4):
- ACVR1 (activin A receptor type 1): biochemical pActivity 7.37
- KDR (kinase insert domain receptor): biochemical pActivity 5.62
- PRKAB1 (protein kinase AMP-activated non-catalytic subunit beta 1): biochemical pActivity 6.28
- TGFBR1 (transforming growth factor beta receptor 1): biochemical pActivity 5.8
